negative regulation of cell migration
Sus scrofa, Gene Ontology annotations

Any process that stops, prevents, or reduces the frequency, rate or extent of cell migration.

Identifier: GO:0030336
Synonyms: down regulation of cell migration; down-regulation of cell migration; downregulation of cell migration
Parent terms: is a regulation of cell migration; is a negative regulation of cell motility
Regulates: negatively regulates cell migration
Child terms with annotated genes: negative regulation of leukocyte migration (27); negative regulation of endothelial cell migration (30); negative regulation of epithelial cell migration (10); negative regulation of fibroblast migration (2); negative regulation of smooth muscle cell migration (7); negative regulation of trophoblast cell migration (6); negative regulation of wound healing, spreading of epidermal cells (2); negative regulation of glial cell migration (2); negative regulation of neuron migration (1)
Aspect: biological process
Evidence codes: IBA biological aspect of ancestor; IEA electronic annotation; ISS sequence or structural similarity

Genes annotated directly (5):
- LIMA1 (LIM domain and actin binding 1): involved in, IEA; ISS
- STK26 (serine/threonine kinase 26): involved in, IBA; IEA
- DPEP1 (dipeptidase 1): involved in, IEA; ISS
- PLXNB3 (plexin B3): involved in, IBA; IEA
- STK24 (serine/threonine kinase 24): involved in, IBA; IEA

Genes annotated directly: involved in, IBA (9):
- SRGAP3 (SLIT-ROBO Rho GTPase activating protein 3)
- SRGAP1 (SLIT-ROBO Rho GTPase activating protein 1)
- RAP2A (RAP2A, member of RAS oncogene family)
- A0A8W4FN28
- SRGAP2 (SLIT-ROBO Rho GTPase activating protein 2)
- LOC100623116 (SIN3-HDAC complex-associated factor)
- ARHGAP4 (Rho GTPase activating protein 4)
- RAP2C (RAP2C, member of RAS oncogene family)
- RAP2B (RAP2B, member of RAS oncogene family)

Genes annotated directly: involved in, IEA (57):
ADAM15 ADARB1 ARID2 ARPIN BMP10 CD74 CDH1 CDH11 CHRD CLIC4 CYP1B1 DACH1 DLC1 DLG5 DNAI3 DSG3 DUSP22 DUSP3 EMILIN2 ENG EPHA1 EPHA4 EPPK1 FIGNL2 FOXO3
FUZ GTPBP4 ITGB1BP1 JAG1 KANK1 LDLRAD4 MAPK15 MIA3 MIF MIIP MITF NGFR NKX2-1 PIP5KL1 PODN PTPRJ PTPRT PTPRU RECK RNF20 ROBO1 SCAI SERPINB1 SERPINE1 SFRP1
SFRP2 SLIT2 SULF1 TBX5 TGFBR3 TP53INP1 ZMYND8

Further genes annotated to more specific terms (77):
EVL, ANGPT4, TNF, RGCC, MYOCD, PADI2, SPRED1, ADIPOR1, DAB2IP, PATZ1, TACSTD2, CALR, DPP4, HOXA7, JUP, APOH, IL27RA, TIMP1, PTGER4, PDCD10, VASH1, GCSAM, CD69, TBXA2R, C5AR2,
CCL25, LRCH1, APOD, HDAC5, NODAL, IGFBP3, MEOX2, CARD10, GDF2, NEXMIF, TNFAIP6, TGFB1, HRG, CCL2, ATP2B4, STAP1, PTPRR, DNAJA4, IL4, NOTCH1, PTPRM, MACIR, DLL4, DUSP10, CCL28,
DUSP1, PTPN23, ADGRB1, ADTRP, PTPRG, MECP2, NBL1, TRIB1, ATP1B2, ACVR1C, ARHGDIB, BCR, HYAL2, KLRK1, MCC, THBS1, GPER1, PHLDB2, APOE, CXCL12, ADIPOQ, C5, GADD45A, ANGPT2, GJA1,
EMILIN1, CCN3
